MP:0002836 abnormal chorion morphology
Mus musculus, Enrichr library MGI Mammalian Phenotype 2017

Set type: genes associated with a phenotype

Genes (21):
Smad1, Bmp2, Suz12, Bptf, Bmp4, Zfp568, Dnmt3l, Fgf8, G6pdx, Myc, Ascl2, Tsix, Cripto, Fgfr1, Abi1, Hand1, Nr6a1, Pnpla6, Erf, Wnt7b, Smad2
